corticosteroid-binding globulin deficiency
Danio rerio, Alliance of Genome Resources disease annotations

An adrenal gland disease characterized by decreased levels of serum corticosteroid-binding globulin and cortisol, and in some cases hypo- or hypertension, and muscle fatigue that has material basis in heterozygous or homozygous mutation in the SERPINA6 gene on chromosome 14q32.

Identifier: DOID:0090030
Synonyms: CBG deficiency; Transcortin Deficiency
Parent terms: is a monogenic disease; is a Fatigue; is a adrenal gland disease
Evidence codes: IEA electronic annotation

Associated genes (5):
- serpina7 (serpin peptidase inhibitor, clade A (alpha-1 antiproteinase, antitrypsin), member 7): implicated via orthology, IEA based on Serpina6 (Mmu)
- si:ch211-186e20.7 (si:ch211-186e20.7): implicated via orthology, IEA based on SERPINA6 (Hsa), Serpina6 (Mmu)
- zgc:113828 (zgc:113828): implicated via orthology, IEA based on SERPINA6 (Hsa), Serpina6 (Mmu)
- zgc:174259 (zgc:174259): implicated via orthology, IEA based on SERPINA6 (Hsa), Serpina6 (Mmu)
- zgc:174260 (zgc:174260): implicated via orthology, IEA based on SERPINA6 (Hsa), Serpina6 (Mmu)
